microRNA set: RABGAP1L
Species: Homo sapiens
Database: miEAA, NPInter mature

microRNAs (22):
- hsa-miR-127-5p
- hsa-miR-1271-3p
- hsa-miR-135b-5p
- hsa-miR-143-3p
- hsa-miR-147b-3p
- hsa-miR-149-3p
- hsa-miR-182-3p
- hsa-miR-196b-3p
- hsa-miR-199b-5p
- hsa-miR-218-1-3p
- hsa-miR-3064-3p
- hsa-miR-34a-3p
- hsa-miR-34c-5p
- hsa-miR-369-3p
- hsa-miR-449a
- hsa-miR-449b-3p
- hsa-miR-455-3p
- hsa-miR-4770
- hsa-miR-5590-3p
- hsa-miR-6088
- hsa-miR-6504-3p
- hsa-miR-96-5p
